Organism: Saccharomyces cerevisiae S288C
Source: Gene Ontology annotations
Aspect: biological process
Evidence codes: IBA biological aspect of ancestor

Genes annotated directly (1):
- YND1 (apyrase): involved in, IBA

Further genes annotated to more specific terms (5):
DAS2 URA7 URA8 URK1 YNK1

GO term: CTP metabolic process
The chemical reactions and pathways involving CTP, cytidine triphosphate.
Identifier: GO:0046036
Synonyms: CTP metabolism
Parent terms: is a nucleoside triphosphate metabolic process; is a pyrimidine ribonucleoside triphosphate metabolic process; is a pyrimidine ribonucleotide metabolic process
Child terms with annotated genes: CTP biosynthetic process (5)
